Kinase: CDK6 (cyclin dependent kinase 6)
Organism: Homo sapiens
Source: KEA3, prePPI library
Content: binding partners predicted by PrePPI

Interacting proteins (1210):
ITK SOX6 GLS SH2B2 BAG3 CDK10 SMAD7 FLT4 DGKZ ROCK2 ZNF335 RPL27A NEK6 SATB2 HACE1 SENP3 TEX14 PASK SMAD2 STK4 URI1 RORA CAMTA1 GIT1 MEN1
TFAP4 BUB3 CTTNBP2 DLX6 SMAD6 EIF2S1 ANKRD30B VEGFC EP300 MAP3K4 RPS14 XRCC5 BUB1B CHUK XRCC4 CDK5 ROS1 RHOA AURKC RARA CCNC PLA2G4A PDGFA ZNF655 CDC25C
RELL2 NTRK1 PCNA ASB6 RCOR1 DAPK1 FN1 H1-1 TAOK3 MRE11 RUNX1 WFDC1 OSBPL1A YES1 SOX2 STK26 CDC7 POTEJ INSR ITCH TEC SOST PLA2G1B CCNB1 SOX11
ESR2 RXRA CLIP3 MYO16 AP2M1 PKN2 ANKRD50 ZSCAN18 FOXE3 GSN PRKCH DTX1 MAP2K6 TRAF6 PPFIA2 LSM11 CCL8 ASB11 SNRPN EIF2AK1 COL1A1 GIT2 BRF1 TRIO TXN
CCNT1 HHEX PRKACB AR SUZ12 AGGF1 ANKRD22 RAD21 AGAP3 GRAP ASB5 BMP4 SMC3 PA2G4 PAN3 HMGB2 ONECUT1 CRCP DLX2 MAP2K5 CSNK2A2 CDK18 IKZF1 PBK PTEN
PRKCG SORBS3 SMARCA2 MPHOSPH8 HRH3 PRDX1 EIF5A2 VDR MAPKAPK2 GNAQ TRPC1 ANKRD26 CDK4 MST1R FOXN1 SIN3A FER MAP2K2 FGF10 OSTF1 MSN PRKCA LMO4 JUND PRKRA
CCNE1 KIT ABL1 MAPK12 TEK MAP2K7 SKI CSNK2B ANKEF1 MAP3K1 ANKRD16 CCNY ANKRD31 VGLL4 PTK2 PPP2R2A HIF1A E2F4 IRF2BP2 CCNB2 DYRK3 WNK1 TRIB1 SIX5 MALT1
SIRT1 TWSG1 MIB2 ANKRD12 GFRA4 EPB41L5 NKX2-1 SUMO2 CREBZF MAP3K5 CNTN2 EPHA8 GSK3A TSPAN2 GRK5 SATB1 TRIB2 CD276 PKN1 PRKX BCL3 UBE3A ANKS4B ELF1 FBXW7
SRSF2 CUL9 MYC MAD2L2 ADRB2 MCC CDK8 WNT1 PIM1 ANKRD17 CXCL8 STK17A INPP5D ANKRD18A NLK NEK1 CYTH3 CRKL ANKRD46 SYK CDC27 EPHA4 YWHAQ RARG TTK
TTBK2 TIE1 CSNK1D CNPPD1 CABLES1 STAT2 TPM1 FGFR3 MUSK CD47 IGF1 BLK WDR77 FSTL3 BMP2K CITED1 EPHA2 PSMD10 B4GALT7 NFKBIA MARK2 UCHL1 SH3GL1 KRIT1 MCM10
NOTCH1 LHX1 MZF1 ATF5 NR1H3 EZH2 CCNJ NFKB1 LCK AXL HOXB6 ARHGEF28 CDK7 TJP2 MAST1 MITF DDIT3 FRS2 JUN ASB7 JMJD6 MAP3K10 EIF2AK2 ANKRD66 ACVR1B
DYRK2 SNIP1 B4GALT1 BMP7 APP ERN2 DMBT1 SORBS1 ESRRA CCNF RAI14 RIPK2 ATR EMD ELAVL1 LGR4 CD2AP MAPK13 FOXO4 RELN SOX9 REST CUL5 CCL5 PKM
MAPK4 ITGA2 CUL1 ACIN1 PDGFRB MYLK3 NFKBID ATM TOP1 GTF2F1 HOXA7 NUAK1 TBK1 MAPK9 RPS6 HOXD3 L1CAM SKP2 PKIA CHRD PIAS2 YBX3 EPHA5 ACBD6 NDUFS4
RBM23 GCM1 GRK6 LAMTOR4 MAPKAPK5 SRPK2 RUNX3 NME2 LPIN1 ANKIB1 MAP4K1 TNIK ITGB1 RAD23B PKDCC KMT2A DST ASB1 LAMB3 ANKRD52 PIK3CB NFATC3 PPP1R12B TMX1 PIK3R3
CDKL1 ACVR1 ANKLE2 SDC4 THRA ANKRD42 DDR2 SLK FLT1 ZSCAN1 CCNA1 IL12A BMPR2 CDK5R2 MATK SLF1 FGFR2 CREBBP ANKRD54 SRSF12 PRPF19 ANKRD53 EGFR CCDC80 CDK2
ANK3 CAMK2B IL6R EPHA3 ANKRD33B PDGFRA EPHB1 BCL11A PIF1 ATP5F1B ISL1 POT1 AHSG ABI1 CDC6 STK3 GLI2 MLLT3 DCLK2 SOD2 AMY2A ABL2 MAP4K5 SMAP1 E2F6
PSMD4 EIF3B MSH6 DICER1 PRDX3 EHMT2 STAT3 PKMYT1 SEH1L AURKA ANKRD6 ERBB4 PPP2R1A ESR1 HERC2 PLK2 AGAP4 FGR MAPK1 MIA3 POMK ITGB4 ZFP36 CREB1 POLR3F
PPP1R27 PAK6 SOX7 ZNF174 PPP2CB INHBA FGF23 TRIM28 CAMKK1 MAP3K11 TPR MCM2 CCND2 TANC1 PPM1B PDGFB MYRF SRPK1 PBX1 MAGED1 ZNF675 DLX5 NGFR MIB1 PPM1G
VCP NEK9 CALR CTNNBIP1 AXIN2 SYNPO2 ANKRD65 GRB2 UTS2R STK32A ASZ1 STK40 CSNK1G1 MED1 ANKRD24 PPP1R13B CDK13 RPS19 PDCD6IP DNER GPR55 CX3CL1 GABPB1 ANKHD1 CCNA2
RIOX1 ASB10 RBL1 PPP6C HECTD1 ENO1 ARHGAP6 RBM5 CCNYL1 PRX SRMS MIS18BP1 ANKRD35 TAL1 CCND1 GAS2L2 IGF1R ANKS1A ANKMY1 VAV3 ZNF24 TAOK2 NKX3-1 TRPM7 PIGR
PARD6G NIPBL PLG BCAR1 DLX1 ACVR2B TNR ANKMY2 STK11 RNF4 DLC1 MAST3 PSEN1 PPARA OXSR1 NPM1 DLG1 ARAF DYRK1A STK33 NEK11 INSRR UHRF2 EHMT1 EIF2AK3
EPHB2 DTL ROR1 CASKIN2 CSNK1A1 PHKG2 ZEB2 VCAM1 EPHA1 SRSF9 SYNCRIP LAMB1 NR2E3 PLCG2 HCK DAXX RNASEL MADD MACF1 SRSF7 YWHAH KALRN N4BP1 PLEKHA7 NFKBIZ
ERBB3 CAMKK2 HMGB1 CCT5 ANKRD49 SMURF1 TRA2B ABTB2 LTA RAD51 DNAJC2 TRPC5 PURB STK39 MTPN RBBP4 TRAK1 PHKG1 MTBP MAD2L1 CASP3 TSSK4 CNOT7 SOCS1 SRSF11
OXT IL6 OSTN BRAF NCAPG FOXO3 ZEB1 DLG3 BCL10 SRC CSF1R NKX2-8 FRK VARS1 CCN1 PPP1R16A E2F3 PIK3R1 TCF7L2 PTPN11 WDR33 SSBP2 MAFB EIF4ENIF1 TRA2A
FRMD8 ETS1 LRRK2 MIF STK35 EPHB4 GNAI2 AURKB LRRK1 CSNK2A1 CTNNB1 SPAST PPP2CA PDX1 ANAPC4 PPHLN1 KANK4 SMC2 PDLIM7 TGFA CD7 ANKS3 FGFR4 MYH9 ANTXR1
SOCS3 ANKRD13B CDH13 RCC2 WNT4 NEDD1 UBD HSF1 PTGER4 MAP3K2 NEK7 EIF2B4 ERN1 HOXA2 CASC3 NFKBIL1 MYLK2 TONSL FZD1 IL5 MAPK8IP1 HDAC1 ATF6B B2M WNT7B
ANKRD61 PRKCE MUC4 CDC23 CCNG2 STK38 EGFLAM CDKN2B COL5A2 MAP2K1 POU3F1 TYK2 PSMD1 AGAP1 ZSCAN5A ANKRD44 S100A6 FOXP3 MORC3 ESPNL TFDP1 HCLS1 MYF5 ANKRD13A MLH1
ANKRD27 HIPK2 ABI2 SOCS5 SHANK3 CD74 NCOR2 MAPK14 IRAK1 ZNF101 NKX6-1 PRKCI ONECUT2 IKBKB KANK1 BMI1 HSPA4 TCEA1 SRSF1 PAICS MSX2 TWIST2 CAV1 CABLES2 FGFR1
MAP4K2 DMP1 RAPH1 L3MBTL1 GAS2L3 SMAD1 ANKS6 TAF1 CAMKV CSNK2A3 AKT1 TBCK EIF4EBP1 CNOT8 SFRP1 PRKD2 PRKCQ PAK5 ITGB3 SHANK1 GABPB2 NCK1 CDKN1A RASA1 PLEKHA2
MAP3K13 CD44 NPPC RTN4 SP3 DEAF1 LYST PCBP2 NUMA1 CDK14 LATS2 PAK2 SYNJ1 ALK JAK1 ROCK1 CIT CKAP5 UBE2W ANKRD55 YWHAG CBY1 NELL1 RBM15 CDC37
AGAP5 PKNOX1 RB1 TGFB2 NR1H2 PRKAA1 NF2 ZMIZ1 ARNT RET LMO2 SFN NUDT12 NEDD9 TXK FOXM1 HDAC7 RPS17 CDKL3 HSP90AB1 PRKACG SOX5 SCIN NPR1 INVS
STK17B MAGI1 GNAS FYN HNF4A CCL19 AP2B1 KIDINS220 NOTCH3 ZMYM3 SPI1 RPS6KA3 PHB2 CCND3 ERBB2 BCORL1 YWHAZ HSP90AA1 PHIP NAP1L1 BCOR ANKS1B RAF1 ANKDD1B VWC2
IHH EPHB3 CDKL5 TGFBR1 ASAP1 FEM1A KIF26B RCC1 ASB4 CLASRP HRAS NFKBIE CDC123 PSMA3 MASTL UACA PAK1 ATXN1 CDK20 CDK16 ZBTB16 PTCH1 LYN ROBO1 FOXN3
ROR2 ISL2 CCNL1 CCNB3 CDKN1B TP53 HSD17B12 CILK1 CAMTA2 MAPKAPK3 CHEK2 MAPK3 MSL3 NOTCH4 PRKD3 SOX8 BARD1 SMARCA4 ANKRD37 SH2D1A BTG3 PSEN2 TESK2 ELOA2 IBTK
ANK1 IRAK2 MDM2 TRAF2 STAT5B TERF2 ACVR2A PDPK1 ULK3 CCNK ANKRD28 THBS1 BTK COL26A1 CSNK1E PLK4 CKS1B RELA SHC1 CCL4 BCL2 CELSR2 LDB1 EBF4 GFI1B
UTRN CD36 AKT2 CDK5R1 UNC13D EPHA7 EZR HIPK1 BARX2 ITGA4 MAP3K7 TPX2 NBN WWOX ANKRD9 PGR FLT3 CCNE2 WEE1 PAK4 FBXO7 TRRAP DAB1 RUNX2 MTOR
PTK2B KANK2 USH1G CSK PRKDC TP53BP2 KMT2E MAPK6 ZSCAN21 AP1S1 GRK4 KAZALD1 FEM1C CDK1 TANC2 ANAPC5 ASB3 SBDS TGFBR3 JAK2 GLI1 ITGB1BP1 CKS2 RPA1 JAG1
FASTKD4 TSC2 RPS6KB1 IRF4 NEK8 NFKB2 MAST2 ZDHHC17 RPS6KC1 BMX CASK MKNK1 SGK3 PRDX2 STK32C CCNG1 CLPB RPS6KA4 SP1 GTF2B ILK OGA SPEG PRDM16 COPB1
PRKACA NCK2 KHDRBS1 ANKFY1 FOXF1 SKAP1 HSPA5 TERF1 SH2D5 VCL VSX2 CCNH PPARGC1A SMAD3 EEF1G HDAC3 LIG4 BMP6 NME1 ANKRD34B SRSF8 ANKLE1 NKX2-2 VAV1 ACVRL1
TARS1 GUCY2D TNFSF11 SOWAHD CDT1 STK36 MEF2D ANKRD36B ACER2 CAMK2D HDAC4 CDKN2C SLBP NID1 MINK1 TNK2 RPS4X CLK3 EPO NRG1 DCLK1 TOB2 CLASP2 CRIPTO TESC
GRK2 PRKG1 KLF11 TAOK1 UBE2I TGFB3 HOXA5 NAB1 ASCL2 NFKBIB MAPK11 PPFIA1 ZSCAN26 CRK SIK3 ACAP2 UHMK1 ANKRD34A KDR LATS1 BRCA2 BANK1 KLF10 DAG1 HNF1B
BIRC5 NDNF EIF2B5 ASB18 MPP1 TCF3 TP73 ZWILCH ANK2 PIM2 CSF1 RIPK4 ASB13 PPP1CC CDK6 LIMK1 ANKRD34C JAK3 STAT6 ASB8 TNNI3K PIM3 LGALS1 VTN RIPK1
ULK1 ASB15 STAT5A SPTA1 PLD2 PXK MAPK8 YWHAB BCL6 BRCA1 ADAM10 SPP1 MAP3K9 CDH11 APC MAP3K20 PXN ASB14 EPHA10 PPP1R13L RBL2 SNCAIP RARB NEK2 CDK9
LGI4 CCNT2 TBX18 SIK1 RCHY1 PLK1 PML TNKS BMPR1A ZNF232 SCYL2 CPAP CDKN2D DEDD2 NTRK3 NEK4 FOSL2 ANKAR ACTN1 TNKS2 MAP3K6 CFL1 ACAP1 PPP1R12C PPARD
PFAS IFI35 VPS54 ANKRD36 TINF2 CDK12 GDF10 ULK2 ZNF823 PAK3 GPANK1 EXT2 COPS3 MET KIFAP3 AKT3 SNRK E2F7 GRK1 THY1 TGFBR2 ELK1 STK38L STAT1 ASB12
TLK1 MAST4 NELFCD ARHGEF7 BTRC TGFB1 RYK DNAJC10 PLA2G2A ZDHHC13 ASPG MAVS GSK3B ZBTB17 SF3B3 FAF1 TSC1 YWHAE ANKRD11 FEM1B CXCL12 CUL4A CUL3 PRKCZ TRPA1
ANKRD13C DZANK1 ESPN MAP4K4 ANKRD10 SOX10 NEK3 ZAP70 PPARG MMP14 FES IL6ST PRP4K CHEK1 RFXANK PF4 FANK1 CDC25A SEPTIN2 NOTCH2 SRCIN1 E2F1 GAB2 CASP8 HSPA8
PRKCB ASB9 ITGA6 LEF1 POGZ ASB16 PPP1R12A DIPK2A BUB1 DLL3 ANKRD36C ANKK1 GAS1 POTED PDGFC HDAC2 CDKN1C CDKN3 BMP2 CLIP4 CSNK1G3 CUL2 DDIAS MAPK8IP3 RTF2
BMPR1B IL26 CDKN2A UCMA SLA2 CBLL1 LINGO1 DDR1 RPS24 TRIB3
